celecoxib
Homo sapiens, DrugCentral

Targets (30):
- PTGS1 (prostaglandin-endoperoxide synthase 1): pIC50 7.3; enzyme
- CYP2D6 (cytochrome P450 family 2 subfamily D member 6 (gene/pseudogene)): pIC50 6; enzyme
- CA13 (carbonic anhydrase 13): pKi 7.01; enzyme
- CA6 (carbonic anhydrase 6): pKi 7.03; enzyme
- CA2 (carbonic anhydrase 2): pIC50 7.68; enzyme
- CA9 (carbonic anhydrase 9): pKi 4.8; enzyme
- HDAC6 (histone deacetylase 6): pIC50 6.19; enzyme
- PDE4A (phosphodiesterase 4A): pIC50 5.033; enzyme
- ADRB3 (adrenoceptor beta 3): pKi 4.917; gpcr
- MAPK14 (mitogen-activated protein kinase 14): pIC50 6.09; kinase
- CA7 (carbonic anhydrase 7): pKi 5.66; enzyme
- PDE5A (phosphodiesterase 5A): pIC50 4.44; enzyme
- SLC6A3 (solute carrier family 6 member 3): pKi 6.18; transporter
- CA12 (carbonic anhydrase 12): pKi 7.74; enzyme
- HDAC1 (histone deacetylase 1): pIC50 5.93; enzyme
- CA14 (carbonic anhydrase 14): pKi 6.16; enzyme
- SLC6A4 (solute carrier family 6 member 4): pKi 5.477; transporter
- PTGS2 (prostaglandin-endoperoxide synthase 2): inhibitor; mechanism of action; pIC50 7.24; enzyme
- ADRA2B (adrenoceptor alpha 2B): pKi 6.16; gpcr
- ADORA3 (adenosine A3 receptor): pKi 4.856; gpcr
- CA5A (carbonic anhydrase 5A): pKi 6.1; enzyme
- PDPK1 (3-phosphoinositide dependent protein kinase 1): pIC50 4.32; kinase
- DRD1 (dopamine receptor D1): pKi 4.854; gpcr
- SLC6A2 (solute carrier family 6 member 2): pKi 5.14; transporter
- MT-CO2 (mitochondrially encoded cytochrome c oxidase II): pIC50 6.27; enzyme
- CA5B (carbonic anhydrase 5B): pKi 7.03; enzyme
- CA3 (carbonic anhydrase 3): pKi 5.13; enzyme
- PTGES (prostaglandin E synthase): pIC50 6.37; enzyme
- CA1 (carbonic anhydrase 1): pKi 4.3; enzyme
- CA4 (carbonic anhydrase 4): pKi 6.06; enzyme
